Organism: Bos taurus
Source: Gene Ontology annotations
Aspect: biological process
Evidence codes: IBA biological aspect of ancestor; IEA electronic annotation; ISS sequence or structural similarity

Genes annotated directly (3):
- CIDEA (cell death inducing DFFA like effector a): involved in, IEA
- G3N0R6: involved in, IBA
- CXCR3 (C-X-C motif chemokine receptor 3): involved in, ISS

GO term: negative regulation of execution phase of apoptosis
Any process that stops, prevents or reduces the frequency, rate or extent of execution phase of apoptosis.
Identifier: GO:1900118
Synonyms: down regulation of execution phase of apoptosis; down-regulation of execution phase of apoptosis; downregulation of execution phase of apoptosis
Parent terms: is a negative regulation of apoptotic process; is a regulation of execution phase of apoptosis
Regulates: negatively regulates execution phase of apoptosis
